# rRNA (guanine-N7)-methylation (GO:0070476)

Organism: Homo sapiens
Source: miEAA, GO Annotations indirect mature

microRNAs (55):
hsa-miR-1238-3p hsa-miR-1277-5p hsa-miR-128-3p hsa-miR-141-3p hsa-miR-200a-3p hsa-miR-208a-5p hsa-miR-208b-5p hsa-miR-2110 hsa-miR-296-3p hsa-miR-3065-5p hsa-miR-3150a-3p hsa-miR-329-3p hsa-miR-3613-3p hsa-miR-362-3p hsa-miR-3670 hsa-miR-369-3p hsa-miR-371b-5p hsa-miR-373-5p hsa-miR-374a-5p hsa-miR-374b-5p hsa-miR-383-5p hsa-miR-3941 hsa-miR-3978 hsa-miR-410-3p hsa-miR-4261
hsa-miR-4292 hsa-miR-4308 hsa-miR-4450 hsa-miR-450a-2-3p hsa-miR-4523 hsa-miR-4691-5p hsa-miR-484 hsa-miR-5011-5p hsa-miR-539-5p hsa-miR-5692b hsa-miR-5692c hsa-miR-5694 hsa-miR-603 hsa-miR-616-3p hsa-miR-616-5p hsa-miR-6501-3p hsa-miR-665 hsa-miR-670-3p hsa-miR-6749-3p hsa-miR-6763-5p hsa-miR-6791-5p hsa-miR-6792-3p hsa-miR-6810-5p hsa-miR-6857-5p hsa-miR-7113-3p
hsa-miR-7159-5p hsa-miR-8485 hsa-miR-873-5p hsa-miR-875-3p hsa-miR-92a-1-5p
